Organism: Caenorhabditis elegans
Source: WormBase anatomy annotations

Genes expressed here (1):
- tph-1 (Biopterin-dependent aromatic amino acid hydroxylase family profile domain-containing protein): WBPaper00060815

Structure: CP4
Male specific motor neuron in ventral cord
Identifier: WBbt:0004895
Parent terms: is a CP neuron; is a serotonergic neuron
